Set: Monoamine Transport(Homo sapiens)
Species: Homo sapiens
Database: Harmonizome dataset WikiPathways Pathways
Link: http://www.wikipathways.org/instance/WP727_r79969
Set type: pathway

Genes (32):
- TH (tyrosine hydroxylase)
- SYN1 (synapsin I)
- STX1A (syntaxin 1A)
- SLC6A3 (solute carrier family 6 member 3)
- NECTIN2 (nectin cell adhesion molecule 2)
- PPP2CB (protein phosphatase 2 catalytic subunit beta)
- IL1R1 (interleukin 1 receptor type 1)
- DBH (dopamine beta-hydroxylase)
- AMPH (amphiphysin)
- TNF (tumor necrosis factor)
- SLC6A4 (solute carrier family 6 member 4)
- SLC6A2 (solute carrier family 6 member 2)
- AGT (angiotensinogen)
- MAPK14 (mitogen-activated protein kinase 14)
- RBL2 (RB transcriptional corepressor like 2)
- FBXO32 (F-box protein 32)
- ITGB3 (integrin subunit beta 3)
- TGFB1I1 (transforming growth factor beta 1 induced transcript 1)
- TDO2 (tryptophan 2,3-dioxygenase)
- CDC25C (cell division cycle 25C)
- UNC13B (unc-13 homolog B)
- IL1B (interleukin 1 beta)
- HRH3 (histamine receptor H3)
- ACHE (acetylcholinesterase (Yt blood group))
- TNFRSF11B (TNF receptor superfamily member 11b)
- TSC2 (TSC complex subunit 2)
- NOS1 (nitric oxide synthase 1)
- ADORA2A (adenosine A2a receptor)
- SLC5A7 (solute carrier family 5 member 7)
- SLC6A1 (solute carrier family 6 member 1)
- TPH2 (tryptophan hydroxylase 2)
- SCAMP2 (secretory carrier membrane protein 2)
